GO term: termination of RNA polymerase I transcription
Species: Candida albicans SC5314
Database: Gene Ontology annotations
Description: A transcription termination process that completes the production of a ribosomal RNA transcript. RNAP I termination requires binding of a terminator protein to specific sequences downstream of the transcription unit.
Identifier: GO:0006363
Synonyms: RNA polymerase I transcription termination; transcription termination from Pol I promoter; transcription termination from RNA polymerase I promoter
Parent terms: is a DNA-templated transcription termination; part of transcription by RNA polymerase I
Aspect: biological process
Evidence codes: IBA biological aspect of ancestor

Genes annotated directly (1):
- RPA12 (DNA-directed RNA polymerase I core subunit): involved in, IBA
